Organism: Caenorhabditis elegans
Source: Gene Ontology annotations
Aspect: molecular function
Evidence codes: IEA electronic annotation

Genes annotated directly: enables, IEA (38):
piit-1, R12A1.3, C34F6.1, K12G11.6, mlt-11, Y55F3BR.2, K11D12.11, K11D12.13, mec-1, ZC504.1, F30H5.3, Y49G5A.1, ZK287.4, F32D8.7, T21D12.7, tag-290, W05B2.2, tep-1, C49H3.16, mec-9, C10G8.3, K10D3.4, K11D12.6, Y57E12AR.1, T21D12.12,
K11D12.7, E01G6.1, T22F7.3, B0222.5, C08G9.2, C10G8.2, spon-1, ZC84.6, C54D10.10, cpg-23, F13D2.1, F22E12.1, Y43F8B.3

Further genes annotated to more specific terms (26):
crim-1, K02G10.5, cpi-2, agr-1, srp-2, F53B1.8, ZC84.1, C02F12.5, tag-196, csp-3, srp-6, srp-1, F29G6.1, F47E1.2, srp-7, timp-1, ZK813.6, mig-6, Y70G10A.3, srp-3, srp-8, C39B5.5, cri-2, F47E1.4, cpi-1,
bli-5

GO term: endopeptidase inhibitor activity
Binds to and stops, prevents or reduces the activity of an endopeptidase.
Identifier: GO:0004866
Parent terms: is a peptidase inhibitor activity; is a endopeptidase regulator activity
Child terms with annotated genes: serine-type endopeptidase inhibitor activity (55); cysteine-type endopeptidase inhibitor activity (6); metalloendopeptidase inhibitor activity (2)
